PFOCR Pathway Figure Associations 2024
Organism: Homo sapiens
Source: Harmonizome
Sets of genes/proteins extracted from pathway figures in research publications using optical character recognition, updated for 2024

CORT, GLI1, IGF1, SHH, SMO (PMC2631307__F1; Glucocorticoids and neonatal brain injury: the hedgehog connection (Pathway Figure Optical Character Recognition, ))
APAF1, FGF2, LIF (PMC2063536__F7; ES cell-based model describing the ontogeny of NSCs (Pathway Figure Optical Character Recognition, ))
RAD18, REV1, XRCC2, XRCC3 (PMC152905__F6; Rev1 is essential for DNA damage tolerance and non-templated immunoglobulin gene mutation in a vertebrate cell line (Pathway Figure Optical Character Recognition, ))
BMP1, CXCL16, IGF1, MTOR, WNT10B (PMC11003748__F1; Matrix-derived coupling factors (Pathway Figure Optical Character Recognition, ))
CD4, CXCR4, SMO (PMC2997522__F2; Novel Therapies Against Aggressive and Recurrent Epithelial Cancers by Molecular Targeting Tumor- and Metastasis-Initiating Cells and Their Progenies. (Pathway Figure Optical Character Recognition, ))
COMT, CYP1A1, CYP1B1, CYP3A4 (PMC10985914__F2; Endogenous estrogen metabolites as oxidative stress mediators and endometrial cancer biomarkers (Pathway Figure Optical Character Recognition, ))
CP, INS, UPRT (PMC2671717__F7; Schematic Overview of Pyrimidine de Novo Synthesis, Salvage, and Degradation.Nucleotides synthesized de novo enter the nucleotide pool and become further converted to nucleic acids and other metabolic intermediates (Pathway Figure Optical Character Recognition, ))
CCND1, EGFR, ELK1, PTPRT, SRC (PMC10179295__F3; Paxillin participates in MAPK and PI3K/AKT signaling pathways (Pathway Figure Optical Character Recognition, ))
CYP2E1, GSDMD, IL1B, MYD88 (PMC10374212__F3; NLRP3: a new therapeutic target in alcoholic liver disease (Pathway Figure Optical Character Recognition, ))
CAMTA1, CLOCK, ERF, MYB (PMC10921668__F8; The early ATL80-dependent response to WDS and its presumed function in retrograde signaling pathways (Pathway Figure Optical Character Recognition, ))
JAK1, JAK2, STAT3, TSLP (PMC10983073__F3; Diagram of the inhibition of TSLP Signaling by HZ-1127 and TEZE (Pathway Figure Optical Character Recognition, ))
BDNF, CAT, GNE, MYD88, NQO1, TLR4 (PMC10779236__F5; Possible action mechanisms of sialic acid mediated by the signaling pathway and gut environment (Pathway Figure Optical Character Recognition, ))
BAX, GRB2, SHE (PMC2696318__F1; ROLES OF THE RAF/MEK/ERK PATHWAY IN CELL GROWTH, MALIGNANT TRANSFORMATION AND DRUG RESISTANCE (Pathway Figure Optical Character Recognition, ))
BAD, BDNF, NGF (PMC3025702__F2; Combination Treatment with Progesterone and Vitamin D Hormone May Be More Effective than Monotherapy for Nervous System Injury and Disease (Pathway Figure Optical Character Recognition, ))
GGPS1, KIN (PMC219066__F1; Tocopherol biosynthesis in plants (Pathway Figure Optical Character Recognition, ))
FOXO3, KEAP1, MT3, PTEN, SIRT1 (PMC10215600__F1; Nrf2 and SIRT1 signaling pathways regulation by antioxidants (Pathway Figure Optical Character Recognition, ))
APC, CTNNB1, LEF1 (PMC2268064__F3; Regulation of the transcriptional co-regulator Beta-catenin (Pathway Figure Optical Character Recognition, ))
EPO, IFNG, TPO (PMC11116266__F2; JAK STAT signaling proteins in spondyloarthropathy and possible mechanisms of action of the JAK inhibitors (Pathway Figure Optical Character Recognition, ))
CDC42, FAR1 (PMC151300__F2; Model of the S (Pathway Figure Optical Character Recognition, ))
IRAK4, MYD88, TLR4, TRAF6 (PMC10375937__F13; Cardioprotective effects of arjunolic acid in LPS-stimulated H9C2 and C2C12 myotubes via the My88-dependent TLR4 signaling pathway (Pathway Figure Optical Character Recognition, ))
ATF2, BAX, CS, FADD, IL6, TNF (PMC1856765__F7; Apoptosis of T cells and the control of inflammatory bowel disease: therapeutic implications (Pathway Figure Optical Character Recognition, ))
CTNNB1, EGFR, MYC, SFRP1, SRC, WNT1 (PMC2242658__F8; Wingless and integration site growth factor (WNT)-induced epidermal growth factor receptor (EGFR) transactivation (Pathway Figure Optical Character Recognition, ))
APAF1, BAX, BID, BIK, FADD, XIAP (PMC10474116__F4; Apoptotic signaling pathways (Pathway Figure Optical Character Recognition, ))
CD28, CD40, CD86, PDC, TLR9 (PMC1526546__F1; Innate model of lupus pathogenesis: central role of TLR-activated MZ-B cells and pDCs (Pathway Figure Optical Character Recognition, ))
CCND1, FGFR1, STAT3 (PMC10979625__F8; Brief figure summarizes the FGF2-FGFR1-p21 regulatory pathway in FGFR1 amplified ERu2009+u2009BC cells (Pathway Figure Optical Character Recognition, ))
DAO, SHE, TRA (PMC11354542__F6; Neurotrophin-signaling pathways in the high-intensity exercise group (blue: downregulation) (Pathway Figure Optical Character Recognition, ))
CBL, SOS1, SOS2 (PMC1176393__F2; Regulatory network of stress responses to drought, salt, and cold: specificity and cross-talk (Pathway Figure Optical Character Recognition, ))
AGA, GPI (PMC2074956__F3; Schematic representation of the carbon catabolic pathway, the bifid shunt, and oxalic acid degradation (Pathway Figure Optical Character Recognition, ))
RUNX2, SMAD1, SMAD2, SMAD3, SMAD4, SMAD5 (PMC11019011__F4; Traditional Chinese medicine in osteoporosis: from pathogenesis to potential activity (Pathway Figure Optical Character Recognition, ))
CDC20, CDC6, CLN3 (PMC2848237__F2; Reconstruction of a KEGG pathway (Pathway Figure Optical Character Recognition, ))
